# thyroid

Organism: Homo sapiens
Source: Harmonizome dataset Phosphosite Textmining Biological Term Annotations
Set type: biological term
Association: protein-biological term associations by occurrence of biological term in abstracts of publications describing phosphosite on protein
Measurement: association by text-mining

Genes (59):
- GSK3B (glycogen synthase kinase 3 beta)
- PDPK1 (3-phosphoinositide dependent protein kinase 1)
- ESR1 (estrogen receptor 1)
- MAPK3 (mitogen-activated protein kinase 3)
- RARA (retinoic acid receptor alpha)
- RXRA (retinoid X receptor alpha)
- CTNNB1 (catenin beta 1)
- H3C1 (H3 clustered histone 1)
- KCNH2 (potassium voltage-gated channel subfamily H member 2)
- SHC1 (SHC adaptor protein 1)
- STAT1 (signal transducer and activator of transcription 1)
- MTOR (mechanistic target of rapamycin kinase)
- RET (ret proto-oncogene)
- NCOR2 (nuclear receptor corepressor 2)
- NTRK1 (neurotrophic receptor tyrosine kinase 1)
- THRB (thyroid hormone receptor beta)
- RPS6KB1 (ribosomal protein S6 kinase B1)
- ERBB2 (erb-b2 receptor tyrosine kinase 2)
- RB1 (RB transcriptional corepressor 1)
- AFAP1L2 (actin filament associated protein 1 like 2)
- JAK2 (Janus kinase 2)
- MAP2K2 (mitogen-activated protein kinase kinase 2)
- SLC5A5 (solute carrier family 5 member 5)
- RAP1B (RAP1B, member of RAS oncogene family)
- NKX2-1 (NK2 homeobox 1)
- DOK1 (docking protein 1)
- CFL1 (cofilin 1)
- EP300 (EP300 lysine acetyltransferase)
- PTTG1IP (PTTG1 interacting protein)
- THRA (thyroid hormone receptor alpha)
- AKT1 (AKT serine/threonine kinase 1)
- STAT3 (signal transducer and activator of transcription 3)
- AR (androgen receptor)
- CDK5 (cyclin dependent kinase 5)
- SRC (SRC proto-oncogene, non-receptor tyrosine kinase)
- HNF4A (hepatocyte nuclear factor 4 alpha)
- SMAD2 (SMAD family member 2)
- MED1 (mediator complex subunit 1)
- CDKN1B (cyclin dependent kinase inhibitor 1B)
- TRIP6 (thyroid hormone receptor interactor 6)
- CDK1 (cyclin dependent kinase 1)
- CCDC6 (coiled-coil domain containing 6)
- PDGFRA (platelet derived growth factor receptor alpha)
- CFTR (CF transmembrane conductance regulator)
- PLN (phospholamban)
- SLC26A4 (solute carrier family 26 member 4)
- PIK3R1 (phosphoinositide-3-kinase regulatory subunit 1)
- JAK1 (Janus kinase 1)
- BAG3 (BAG cochaperone 3)
- MAPK1 (mitogen-activated protein kinase 1)
- DUOX1 (dual oxidase 1)
- NEDD4L (NEDD4 like E3 ubiquitin protein ligase)
- CDK4 (cyclin dependent kinase 4)
- CDK6 (cyclin dependent kinase 6)
- NR1I2 (nuclear receptor subfamily 1 group I member 2)
- ORAI1 (ORAI calcium release-activated calcium modulator 1)
- MAP2K1 (mitogen-activated protein kinase kinase 1)
- CCND1 (cyclin D1)
- RAP1GAP (RAP1 GTPase activating protein)
